Disease: primary ciliary dyskinesia 40
Species: Homo sapiens
Database: Rat Genome Database disease ontology annotations
Description: A primary ciliary dyskinesia characterized by a subtle defect in the bend of the distal portion of the cilia, reduced ciliary clearance in-vitro, relatively mild respiratory phenotype and laterality defects in all reported patients that has material basis in homozygous or compound heterozygous mutation in the DNAH9 gene on chromosome 17p12.
Identifier: DOID:0111853
Synonyms: CILD40; DNAH9-RELATED CONDITION; DNAH9-RELATED DISORDERS; primary ciliary dyskinesia 40 with or without situs inversus
Parent terms: is a autosomal recessive disease; is a primary ciliary dyskinesia
Evidence codes: IAGP association of genotype and phenotype

Genes annotated directly (4):
- DNAH9 (dynein axonemal heavy chain 9): IAGP from ClinVar; IAGP from OMIM; IAGP from ClinVar PMID:16199547; 4 more
- DVL1 (dishevelled segment polarity protein 1): IAGP from ClinVar PMID:25741868
- E2F6 (E2F transcription factor 6): IAGP from ClinVar PMID:25741868
- LOC101928350 (uncharacterized LOC101928350): IAGP from ClinVar PMID:28492532
